# PD141962

Organism: Homo sapiens
Source: Probes & Drugs

Targets (4):
- CCND3 (cyclin D3): biochemical pActivity 7.9
- CDK6 (cyclin dependent kinase 6): biochemical pActivity 7.9
- CCND1 (cyclin D1): biochemical pActivity 8.3
- CDK4 (cyclin dependent kinase 4): biochemical pActivity 8.3
